Synaptic term: regulation of synaptic vesicle budding from presynaptic endocytic zone membrane
Species: Homo sapiens
Database: SynGO expert annotations, shown on human orthologs
Identifier: GO:0098694
Parent terms: under synaptic vesicle budding from presynaptic endocytic zone membrane

Genes annotated directly (1):
- SLC2A4 (solute carrier family 2 member 4): (Cultured neurons, Genetic transformation, Optical physiology) PMID 28111082
